Organism: Candida dubliniensis CD36
Source: Gene Ontology annotations
Aspect: biological process
Evidence codes: IEA electronic annotation

Genes annotated directly (1):
- CD36_60470 (uncharacterized protein): acts upstream of or within, IEA

GO term: DNA catabolic process
The cellular DNA metabolic process resulting in the breakdown of DNA, deoxyribonucleic acid, one of the two main types of nucleic acid, consisting of a long unbranched macromolecule formed from one or two strands of linked deoxyribonucleotides, the 3'-phosphate group of each constituent deoxyribonucleotide being joined in 3',5'-phosphodiester linkage to the 5'-hydroxyl group of the deoxyribose moiety of the next one.
Identifier: GO:0006308
Synonyms: DNA breakdown; DNA catabolism; DNA degradation
Parent terms: is a DNA metabolic process; is a nucleic acid catabolic process
